Organism: Homo sapiens
Source: Harmonizome dataset Allen Brain Atlas Prenatal Human Brain Tissue Gene Expression Profiles
Set type: tissue
Association: gene-tissue associations by differential expression of gene across tissues
Measurement: gene expression by microarray

High expression (1288):
LGI4, KCNJ5, WNT2, NETO2, SNN, TP53AIP1, KLF6, UNC13C, PKIB, SH2D5, YAF2, MRGPRX1, PDIA2, ZGLP1, CHRM2, UCP1, CHRNG, REG1A, CATSPERZ, RGPD4-DT, PRICKLE1, NKD2, ADAP1, DEAF1, LOC643201,
MDS2, ENTREP3, DICER1-AS1, HOMER2, SERPINB3, REG1B, OTUB2, SLC37A1, FRMPD2, TECPR2, HDAC6, C19orf12, ADAM19, NTAN1, RTN4RL1, RNF220, LCN15, KIAA0232, CDKL5, ZAP70, PLEKHA1, ZFP30, LITATS1, ATOSB, S1PR2,
GDPD4, EIF4G2, DMBX1, PDGFA, ABCG4, LINC00574, MEF2A, PNOC, R3HDM1, RIMS1, GALNT17, MROH1, WDR1, CDR2, MYH15, IKBKE, MPP2, NQO1, RASSF5, NTNG1, PDZRN4, PPM1H, ARHGDIG, NEURL1B, PTPN3,
GJD4, TINCR, RPS6KA4, CACNA1B, PPP1R9B, TENM1, NRXN1, RAB41, RORA, SOX14, KITLG, ZNF671, TSPYL6, ALLC, KRTAP9-3, SLC38A8, CHGA, TCF7L2, ZNF630, STX1A, FTH1P20, CAMK2D, CD274, TMOD4, ATP9A,
KRTDAP, IHH, CALML3, PRR27, RTN2, RASL10B, AP3S1, BASP1, CHST1, C2CD2, ZFYVE26, NR2F1-AS1, C8G, POLE, KIZ, SH3BP5L, GALNTL6, CDRT4, PLAAT1, ERC2, CEP170B, SLX4, MARCHF2, ANO3, SATL1,
HDC, ANKRD30BP2, CMPK2, CA5BP1, CRTAC1, SH3KBP1, PRKRIP1, PPP1R1A, ADM2, EHD1, PTH2, PRDM11, SLC24A3, ZNF470, PTPRS, RANBP17, KIF17, PITPNM1, LYPD8, ADARB1, INPP4B, DDIT3, CFAP144P1, SMCO2, LOC650157,
OVOL3, CYSTM1, RGS19, GNLY, FGF13, KLF7, TIPARP, ATP2B1, LRRC39, ADAMTS19, VTCN1, ATP11A, PLEKHG5, ZNF556, MGAT3, SORCS2, TTTY13, CIT, GOLGA1, RHOQ, NEFL, KHDC1, MRPS24, SEPTIN12, LHFPL4,
RIMS3, B3GNT7, LINC00598, LOC441052, C3orf18, SLC6A8, LGI3, MC1R, CBLN2, HIC2, AKAP6, PKD2L2, GALNT14, OR6C2, LAMTOR2, DNAJB2, TNR, MTMR2, BOK, RAB15, WASH2P, XYLB, SMYD2, WDR72, TAS2R39,
POTEF, ATP10A, OPRK1, KLHL13, LKAAEAR1, DECR2, CIB2, ELFN1, ACHE, CALHM3, WSB2, BGN, PARP6, HOXA11, RPS19BP1, IGSF21, RAB33B, PRSS16, RAB25, MTSS1, PPP2R5B, FAM120A2P, DGCR5, TMCC1, FFAR2,
RAB22A, LMO1, ADRA1B, DERL1, KLHL41, STPG1, DHRS12, TAL1, INSL3, NR2F2, DMKN, CDADC1, PRMT8, LEF1, BCAT2, ORM1, NECAB2, ITPKC, MARCHF9, LIN28B, C11orf87, MEDAG, MRAP2, ANKRD20A5P, LINGO2,
ACOT4, ADGRL1, CCDC73, MGAT5B, FAM241B, SYT13, LINC01341, SPTSSB, RGMA, DGKZ, SMARCD3, OPRL1, POU6F2, PCDHAC2, DCUN1D3, ARHGAP35, IRF5, LINC00339, HCCAT5, FGF5, CSPG5, SDC1, TTLL8, PAK6, LINC00622,
CHST2, KCNJ14, FBXL16, SOX13, LOC150519, CFAP65, TMEM127, ILRUN, CLDN15, ZNF658, DKK3, LINC01061, GZMB, CIP2A, ARHGAP33, N4BP3, RHEX, RFX1, SV2A, SMIM29, GAS8-AS1, NOP14-AS1, UNC13A, ZNF771, COX8C,
FZD9, SAMD5, TUSC2, PPP1R26, PDRG1, UBTD1, KCNK10, LOC728637, CADM2, PITRM1, C1orf74, CD247, S100A5, KCNMA1, ACRV1, DOK4, RASGRP2, PCNX3, PHACTR2, EFNA2, ANKRD9, HES4, NTM, PPDPF, CYSRT1,
FAM185A, LOC729973, PLCH2, TMEM52, TMPRSS3, CCDC85A, ANKS1A, NEFM, ATF5, PIGC, ZNF329, LINC00207, LZTS3, RAB35, DCHS2, RTL3, PTGR3, LOC100287728, OLFM1, ULK2, OVOS1P, P4HA2, UNC5B-AS1, CHN1, WNT6,
AMD1, TESK1, SNX15, ORAI2, LOC649305, HLF, SYNPO2L, CSRP3, COX19, MAP3K14, D2HGDH, SH3BGRL3, KHDC1L, CDK14, IKBKG, WASHC2C, ZNF423, STRA13, FBP2, EIF4G3, PRELID2, KLHL5, CBFA2T3, PROX1, DND1P1,
ANKRD13D, ACSL3, OPTN, NOS1, RAB6D, ADAM23, CFAP263, SH2B1, CALML5, MYSM1, LCE1B, PCOLCE2, GNAL, GVINP1, GUK1, PPP2R3C, LIME1, B3GNT4, TSPAN2, SMAD2, STAC, GPER1, FOXD4L3, TLN2, CANT1,
PANK3, USP17L25, FAAP100, SERPINB8, UBAC1, CLDN9, FGF23, LTK, SPINK6, CDK3, SP5, TBC1D16, ZNF233, SLITRK6, ARPIN, ATXN7L3, USP32, ICA1, SCMH1, THAP7-AS1, DCBLD1, RGS16, CNTN6, NBPF7P, OTX2,
CCDC40, MAST1, DCST1, ZFP2, SYNDIG1L, GPR153, KCMF1, AKAP12, C19orf73, OR2Y1, EPCIP, CNTN4, PILRA, FRRS1L, MTUS2, PAGE2, NDUFB1, RNPS1P1, MYOT, FXYD7, FAAH2, SERPINB4, HRC, MAPT, DOC2A,
UBASH3B, FARP1, YWHAZ, LPCAT2, TMEM268, TMEM41A, LRRC52, ANXA3, MARK4, FIGNL2, SPACA9, LINC00626, SIM1, TTPA, SEMA6A, FZR1, SEMA3D, EIF4ENIF1, SEPTIN4, GRIN3A, LOC388692, CPEB3, ZNF544, GABRA5, COX6A2,
LOC400590, FBXO27, SMTNL1, KIAA1671, TAFA4, ABLIM2, PSME3, RNASE10, SP6, ZNF697, ANKRD30BL, SLC22A15, LOC100129781, NAA38, MAP3K9, PCDH9, ERGIC1, TRAPPC10, METTL8, GSG1L, CRACR2A, LIG3, FNDC4, DLEU7, KLHL36,
SH3D19, PRKAR2A, OR13C8, C9orf50, GRIA4, LOC729722, GRM8, FAM222B, B4GALT2, POLR2J2, PGBDF, TBC1D8, CCDC87, CNGB1, FLG, LRRC10, DPM2, XKR4, LOH12CR2, DENR, RP9P, ZFHX2, CDH7, MGAT4C, TNFRSF11A,
SPATA31C1, GRB14, DEFB124, TICAM1, LCE6A, MRAS, LIN37, LHFPL6, PDE4A, DUSP6, ARHGEF37, CLEC11A, TUFT1, MIOX, MC4R, LCE2C, CMTR2, BRSK1, ADCYAP1, LOC100288798, PIAS3, MYB, C3orf22, ATXN1, MYO16,
CD27, LOC100134173, PCDHA8, NECTIN1, SCGB1A1, HSD11B2, JAKMIP1, OR6C76, CMTM4, TMPRSS6, PHETA1, LINC01011, NEAT1, MATN3, ITPK1, SH3BGRL, IFNL2, LINC00847, NEXN, BLMH, PBLD, CAPN2, CNTD1, GBA2, ST20-AS1,
SRSF12, RETREG1, LOC440934, ANKRD40, PIP4K2C, QTGAL, JHY, GLDN, LOC732272, GRM4, TAFA1, CYP19A1, KIF6, GIT1, IGF1, PROK2, BRD8, SLC35B1, FLJ31715, WNT4, TATDN2, ZP1, ANO2, C1QTNF8, IGHG4,
SH3RF2, PAQR9, EPHX1, PHLDA3, ZNF727, EIF4G1, EVL, THBS3, CHIC1, JAK3, ZCWPW1, ZFYVE21, METTL5, ZNF221, SAE1, OLFML2B, EPB41L4B, CACNG4, LOC730098, OCEL1, CIMAP1D, COMTD1, TFE3, CEACAM19, POU2F1,
KDM4D, FAM219B, UROS, ZNF512B, PCDHB6, ABTB3, ZFHX3, DEXI, FOXD4, SLC39A13, CEBPE, SNX11, ARHGAP23, PRR22, NT5DC2, CD244, NT5C3B, CHGB, FAM124B, NAALAD2, COA8, TLCD3B, PCDHGA5, TRNP1, C1QTNF9B,
SPRYD7, HSD3B7, TNNT3, PIGQ, ST6GAL2, PGBD4, BMAL2, ITM2C, SMPX, LCE3D, DZANK1, ABCC10, LRFN5, MYOF, LACTB, GLIS2, CCNY, GBA3, ATF7IP2, UGT2B15, GRB10, SPATA31F3, USP35, NANOS3, HOXD8,
SLC22A10, BMERB1, TMEM198B, GAL3ST3, LRRC26, SPRR2G, USP31, COMMD6, KIF5C, FLJ32790, NGF, NMS, GABBR2, P2RX5, ERICH4, KAZALD1, CSRNP3, CCR10, CD3G, DUSP3, EPHX3, LCE2B, AMOT, ZDHHC14, SNX21,
ADGRB1, UBE2A, MUSTN1, PEG3, SDHAF4, GRIN2B, CFAP70, BAALC, NABP2, OR4X1, TNKS, STARD8, SCGB1D4, MIA2, PLPP1, RIPPLY1, LOC644135, ASB2, VAV3, PEBP1, NXNL1, C1QTNF9, PPY, NDUFAF1, ZNF518A,
RASAL1, STIMATE, SYN1, C1orf198, GATA3, RLN3, SV2C, MACF1, LOC644189, CSPG4P2Y, MMAB, PCDHGB2, TMC4, PKLR, TMSB10, CSDC2, DOK1, ATP5F1E, ATG4A, PRLH, PLCXD2, GAREM2, GH2, BIN1, DUS1L,
LOC100268168, TMEM65, KCNJ12, EMC10, PGM2L1, TMEM8B, NSUN5P2, GPR137C, LOC100129852, OPN1SW, AP1S1, CARD19, DNAH2, SCARF1, MMRN2, STXBP2, TMEM72, TNP2, GABRA2, ZFP57, GAL3ST4, DGKE, COLGALT1, ZDHHC8BP, ENTREP1,
OR2M1P, PPP2CB, ADH1C, TMEM38A, B3GAT2, TPMT, BEGAIN, KCNT2, ARPC5L, PALM2AKAP2, DPYSL2, NALF1, CCDC120, ZNF653, CCL27, PDE5A, NCAM1, SH3GLB2, SPTLC3, LGI2, TMEM242, HSH2D, OR4D9, SHOX, ATP5MK,
CABP5, OR14C36, PIANP, ZNF613, CRYGA, RIMS4, SPRYD3, PRSS42P, CELF4, GFER, XKR9, FAAP24, TINAG, TFB1M, ABHD12, CCDC7, NIPAL1, ATP5F1EP2, NOP10, GPRASP2, LRTOMT, WLS, OPN1MW, OSBP, GPR162,
MMD, FUT1, ESYT3, EYA4, PIK3R3, CC2D1A, TRIM35, PODN, MAP2K7, CEND1, TLDC2, LHFPL1, HELT, RGS13, FAM201A, TXN, CUTALP, HHLA1, LRRIQ4, MAP7D2, TSHZ1, ITGB1BP2, PKP2, PRR14L, ACOT7,
CTAGE9, IFNL1, HMOX2, GNAS, JCAD, FUT3, CNTROB, ERICH5, PTP4A3, MARCHF8, ZNHIT1, CACNB3, KCNH8, SPATA7, GSK3B, LYZL1, EXOC3-AS1, CD3D, FAM149B1, DEFA5, PLXNA1, SHISAL1, UFSP1, NME3, MGST3,
FAM161A, TRIM50, LOC100128775, CLMP, WFDC1, SYNPO2, TAF9B, SPINK7, LINC02716, FIG4, SCUBE3, GRIP2, CDC42, STMN3, MAP6D1, ADARB2, GGTA1P, MGRN1, FADS6, SASH1, LRRTM3, PSPN, AGGF1, ZNF853, TGOLN2,
INSYN1, CMKLR2, PDXK, UGDH, SEMA6B, EHD4, FGD3, DUSP8, ASIC4, MAP3K10, EZHIP, SLC6A17, TMPRSS11E, FAM47C, FLJ38379, TSPY1, FCHSD2, ATP8B4, VGLL2, BTBD3, CDC42EP2, EEPD1, ZBTB34, MTMR7, AKR1E2,
ESPN, MEI1, PRKAR1B, ZNF534, TRPV1, PPM1J, VMO1, CACNG8, POM121L8P, PLD6, RGS9BP, PTPA, LCN1, LY6G5C, TPM1, EMB, FGF17, ASGR1, RBSN, EMILIN1, VPS8, RABL6, MORN1, FLJ45248, CLUH,
AOAH, NFX1, TCEAL7, DNM1P35, PNPLA2, MXD1, KAAG1, ADCYAP1R1, RRAGB, TNFRSF13C, CALM2, TAMM41, LOC619427, LTBR, AGXT2, INA, CTRC, PBX4, CDIPTOSP, CDR2L, LY6H, DCAF4, PCP4, OR2W3, SYNPR,
MAGI1, NMRAL1, ASB4, CAMK2N2, FAM217A, TRIM67, MRTFB, TP53I3, UBAP2L, CHCHD1, CDC50B, NT5M, F2RL3, NHLH2, ITGA8, DUSP13B, ENTPD2, BMS1P12, BRICD5, NR1D1, WDR86, SH2D3C, RIMBP2, DYRK3, SLC5A1,
CHRNA7, PPP1R36, ASB12, RUNX1-IT1, FNDC1, MECOM, SHOX2, LCE3A, CCNI, NXF3, GDPD3, INCA1, SPATA32, TMEM169, TMEM191B, LOC728100, AKIP1, ARLN, DMXL1, ANGPTL8, FRAS1, ATP10B, GGT3P, REEP2, ISM2,
LOC401176, C1orf122, ANKRD31, NBPF4, GDPD5, CYFIP2, KCNQ3, GNAZ, ACOT13, PPIP5K2, ENTPD4, SLC25A28, STAB2, GALR1, DENND2A, CATSPERG, LOC100128816, HGC6.3, LINC00623, SIRT3, CNTNAP1, TIMD4, STXBP5, GRB7, ACOT12,
ZNF284, SYT1, NUDT17, SH2D3A, PPID, FTMT, DCUN1D1, HOMEZ, FCN1, MBD3L3, FUCA1, FOXN3-AS1, ADAMDEC1, C2orf76, LOC100126784, CARMIL2, USB1, RARS2, HYDIN, FADS2, ARHGEF16, PLXNB3, SSR3, FAM177B, DEFB128,
CXCR3, CYP11B1, PACS2, SHANK2, LINC00475, PRSS12, ADA2, NCS1, TANGO2, C2CD4C, TNFRSF9, ADH1A, PLEKHB1, OLFM2, KRTAP3-1, ZNF526, RHOG, TRIM2, PRSS54, PRDX5, MGA, TBC1D19, HAS2, RRN3P2, PPFIBP1,
RORC, OR8D1, MYO5A, PYCR2, FNDC3A, GBP5, C8orf33, DTNB, YBX2, DMRTC1, RAB10, NUDT6, SLC39A5, TLCD4, CDKN2B, PPP2R2C, NPHP4, GSTA3, SLC5A11, MEG3, PPP1R42, DBNDD1, SOWAHD, PUSL1, NIT2,
ZBTB26, COPS4, PKP1, BMAL1, SNHG11, FAT3, DYNLT3, FAM110C, IRX4, SLC5A2, PARP8, RNF14, AP1G2, PLIN4, WAC-AS1, TLE5, CYP21A2, KCNA3, ARID1B, LRRC37A6P, SMARCD2, EIF4E, RSPO1, SNORC, OR9Q1,
DLGAP4, ATP13A5, TOX, LINC00305, DHH, RNF167, TBC1D20, GDF11, GNS, CACNA1A, C4orf36, CARD14, FZD10-AS1, DNLZ, SLC66A1LP, YWHAG, TAOK2, OR5P2, CYGB, IL2RB, GNG4, ARG2, LOC441455, SFTPB, SLC25A41,
SHC2, CCN4, FTH1, C6orf58, IDI1, LOC393078, CYTOR, OR1D2, ARHGAP27P1, ZNF735, CLCN5, MAPK3, PLA2G4F, CCDC137, TMEM126A, RDH16, PCTP, PSD2, GRM5, CACNA1G, DBX1, USP36, SERPINB9, SETDB2, CROCCP3,
KIAA1549L, MRPS15, PFKFB2, ELAPOR2, BTBD7, MED7, TLCD1, SHC1, HDDC3, PCLO, BEND7, CIMIP2A, POM121C, CUL9, KIF13B, OR2A2, BTBD8, SLC35E3, LGALS8, PSPH, SPIDR, GABRA3, PAQR7, CREG2, AGMO,
U2AF1L4, ZNF30, TNFSF4, ILDR2, OLIG3, MYO15B, CLCA1, FCF1, TNFAIP1, GP1BB, DDX11L5, FAM219A, CRISPLD2, HCN3, ZDHHC3, AMBRA1, FOXI3, NUFIP2, LINC02870, NCDN, KCND2, DYNC1H1, LOC113230, GUCY1B1, PCDHB15,
CARNMT1, CARD18, OCM2, TLR5, LEFTY2, DACT3, SMCR5, FAM20C, WDR81, DCTN1, MYO7A, ADAM29, GLT1D1, INTS3, C12orf42, FBXL15, SFTPC, SNHG14, SLC17A3, GOLGA2P7, TUBG1, GNB5, RNF157, ATCAY, SLC27A5,
SYT3, LINC00471, PHYH, LOC100128288, MIGA1, DPYS, TNFSF8, PRR4, SRPK3, SSTR4, CACNA1C, NR2C1, CFAP47

Low expression (323):
WNT5B STT3B ISY1 DIP2B MBTPS1 PRM2 C8orf88 AGO1 CSNK1A1L HSPA13 ASCL2 GALNT1 RHBDD1 NSUN3 IER5 SGCB GRAMD4 RBMX2 DDOST LOC649330 MRPL50 DAP3 DPH2 BPNT2 ABT1
SMN2 ARL2BP LAMC1 IFI44 ECRG4 NDUFS3 TXNDC15 RAB17 BAIAP2 SYF2 SULF1 IRS1 SLC30A5 CAV3 RAB11FIP1 BCL11B TESPA1 BTG3 REDIC1 LOC646999 SHMT2 MARCHF6 HDAC9 EAPP TYK2
EEF1DP3 GBP3 ROR1 NUDT4B POLDIP3 TNFSF15 HADH SRP68 TCL1B RBM38 ABCG5 SMIM20 MTDH CYP1B1 CLNS1A NMNAT3 HVCN1 TAF1 PCSK1 C1GALT1 GPC4 ZFAND3 PLCL1 AIMP1 ZFY
EMG1 RER1 FLJ37035 MGC72080 INO80C SCGN ERO1B RPS4Y2 ENOX2 CXCL12 GTF3C3 SPCS2 TMEM59 GLYATL1P2 GCFC2 PLIN2 SPPL2A G3BP1 POLR2H CD2BP2 C9orf85 CREBRF CRB1 RRBP1 ARAP3
PIH1D1 ZNF70 PEX6 DPY19L2P2 PRDX1 IPO7 IGFBP2 TMCO1 CHMP1B ZDHHC6 SLIT2 EXOSC2 PTPRC PAIP2B NPM1P39 LOC283701 ACTL6A STOM CHST15 SCARB2 ERF PLXND1 UBXN11 L1TD1 LGALS9C
SUGCT NUF2 RBPJP6 CDCA4 RYR1 RPS4Y1 KRI1 GIN1 BOLA1 TOR1AIP1 CTBP2P4 EPC2 ARL4D THG1L GATA2 TOGARAM1 TP53INP1 CPSF3 CCNH TNPO1 ATG4C CDK4 POGLUT1 GABRD MBOAT2
LMO3 SURF4 VRK1 KLF5 NUP35 HNRNPF LOC400756 SLX9P1 RBM48 EPHA5 C14orf93 MAP3K7 IFT46 ADI1 UGT2B11 TPT1P4 RNASET2 NPR3 MACF1 EEF1D APEX1 S100A9 FXR2 PARP1 RBM28
ZNF396 WASHC5 KLHDC4 STAT6 NPM1 CAT TCF4 GOLGA7 FLJ44635 HS2ST1 USP30 MRRF NAPRT RBM8A TIPRL FRAT2 MPV17 PENK NUP210 ECHDC3 NCAPD3 GMPS HNRNPA1L2 FGD5 HNRNPC
KLF3 NHEJ1 XPR1 GSTM2 IRF7 RBM7 EMILIN2 CBY3 SIGIRR POLR1C MGC27382 PTPRK CCND2 NFIB PARPBP PELI1 TPT1P9 BCL6B LINC00242 PRKD2 AMACR NUDT9P1 SPTLC1 TMEM184A SYNDIG1
NASP DNAJA1 EZR SNRNP200 FUNDC2 FASTKD3 ALG12 ELP2 ZNF207 PRPF38A HSCB PC PRTFDC1 ICAM3 GFM1 SDHD SNHG1 ST13P4 CNN3 RBMX H3C6 RAET1E CCDC28A LOC645752 CRTC3
COQ8B DYNAP PRR15 TMEM98 RNASEH2C CNPY3 TSN CSTF1 TRADD SPATA31D1 CDON SNX1 METRNL OR2L2 CTSD NAB1 GABRE HLA-F MRPL42 ANGPT1 NCKAP5 GARIN2 CCDC34 DNAJC1 DERL2
DKC1 SFXN4 ERLIN2 HSPBAP1 IL17F MATN1-AS1 SH2D1A LOC729915 MCM5 ATRIP NKAIN3 DMP1 DRG1 ST18 PSEN1 ESX1 DDB1 NHERF4 ACTA2 APRT CCS A2ML1 CEACAM6 GLRX5 MTRR
TTTY6B TGFBI TEAD4 DSCC1 CPSF7 GAPDH DCC NCOR2 ZNF502 PTX3 CPSF4L CEMIP TFAP2B LINC00907 SLC17A8 GNA13 RPS20 NTN4 CAND1 SKIC2 SMTN MGC70870 AOX1

Gene list: ventral posterior inferior nucleus
